# alpha DNA polymerase:primase complex

Organism: Gallus gallus
Source: Gene Ontology annotations
Aspect: cellular component
Evidence codes: IBA biological aspect of ancestor; IEA electronic annotation

A complex of four polypeptides, comprising large and small DNA polymerase alpha subunits and two primase subunits, which are capable of catalyzing the synthesis of an RNA primer on the lagging strand of replicating DNA and the subsequent synthesis of a small stretch of DNA. The smaller of the two primase subunits alone can catalyze oligoribonucleotide synthesis.

Genes annotated directly (1):
- TWNK (twinkle mtDNA helicase): part of, IEA

Genes annotated directly: part of, IBA; IEA (4):
POLA2, POLA1, PRIM2, PRIM1

Identifier: GO:0005658
Synonyms: DNA polymerase alpha:primase complex; heterotetrameric polymerase alpha holoenzyme
Parent terms: is a DNA polymerase complex; is a nuclear DNA-directed RNA polymerase complex; part of nuclear replisome
